Organism: Homo sapiens
Source: ChEA3 tissue library, muscle
Content: genes co-expressed with the factor in samples of this tissue

Co-expressed genes (299):
BET1L AMMECR1L MC1R PRMT2IP GPR107 GORASP2 NUS1 ARL2BP RNF26 IDS MAGED1 SLC30A5 CREB3L2 GLI2 SLC7A1 PTPN9 TFG PITPNA AMPD2 KCTD11 TMEM214 PLXNA3 MYADM ACBD3 BAHD1
GNB1 RNF185 SEC24D UBE2J1 ARFGAP1 MTHFD1L PPP1R9B BCR MYO9B SERPINH1 SELENON FUT4 FKBP10 SEC16A RAB43 GNA12 RP11-453E17.3 XBP1 FGD1 ARCN1 ELF4 HSD3BP5 CDR2 NLGN2 FURIN
KDELR1 CDR2L TNFAIP1 MSTO1 RUSF1 SMURF1 SLC35A2 KDELR2 ATXN7L3 GANAB VAV2 NT5DC2 ZMIZ1 PLXNB2 SIAH2 ATG9B UNC119B EEIG1 C11orf24 ATXN2L CMIP ILK SEC63 FADD KCTD15
SLC4A2 HGS SEPTIN8 POFUT2 FAM171A1 SH3BP1 ZCCHC18 PHKG2 RP11-495P10.9 RP11-182J1.14 PRRC1 SIX5 IMPDH1 SERP1 ELOVL5 MGAT2 PCED1B SLC39A7 BRD3OS GAPDHS TNFRSF10B DEGS1 SEC61A1 SEC24A TMEM184B
GALNT2 NOMO2 PYCR1 TPBGL SLC35C1 KLHL42 TM9SF4 CDK3 PHF13 KCTD10 TLCD3A RIPOR1 STX5 ZNF469 ALG2 PXDN MAZ LRRC59 ERF FBLIM1 AFAP1 TRAF3 CD276 SH3BP4 TMEM191A
GDI1 FAM86HP PCBP2 NPAS2 ARF3 DVL3 YWHAZ MICAL2 NRSN2 CEP170B CCDC33 SRC ATG101 TUBA3D PNMA1 API5 SCAMP2 TGFB1I1 LPCAT1 JADE3 RAB40A GARS1 MED15 CERS2 PPP1R18
RP11-89K11.1 ETNK2 HM13 GLIS2 CHSY1 MTX1 PCNX3 LRRC41 PGM3 SH3PXD2B KTI12 KLRA1P USB1 RAI1 ERLEC1P1 SEPTIN2 MBTPS1 HIRA TBC1D10A JMJD8 ACTN1 CSK RP1-290F12.3 SPINDOC BRSK1
MATN1 PLEKHG2 SPNS1 TRIM17 PIEZO1 KLF16 SMCO4 TMEM198 CHAMP1 MON1B SEC31A STRIP1 ALDH18A1 SND1 BEND3 KIAA0753 ZDHHC9 ZFTA EXT1 RRBP1 GTF3C2 MNT TTYH3 ATG13 RP11-763B22.3
CRAMP1 TMEM39A ADM2 PXDC1 ZBTB9 CTIF NDST1 RAB11FIP5 CTC-281F24.5 LUZP1 UBE2Z SLC9A1 COLGALT1 TMEM191B PHGDH PITPNB UBE2I RP11-250H24.2 ACLY PTBP1 FBXW8 SIPA1L1 AC213203.1 CRTC3 PABPC1L
MARVELD1 UBAP2L SERHL2 PYY2 ZNF598 VPS37B ZSWIM4 GPR173 TES ARHGEF17 CDC42BPB RBM15B TRIM27 ST7 SLC37A3 MOGS CLSTN1 GPR78 MPDU1 ALX3 GPR137B TRAF4 RP11-723O4.3 TET3 PPRC1
CDC42EP1 LDLR P3H1 DESI1 SEMA4G NBPF15 CASK SLC38A12 RIC8A ACTR2 DAP NCDN RCC2 DHCR7 BEND3P1 YKT6 IP6K1 PIAS3 PCGF2 ARHGAP23 MTCH1 SREBF2 TPD52L2 HNRNPA0 RP11-392E22.5
CTTNBP2NL DHCR24 EDC3 SKI ZYX CHPF2 WHRN FAM91A1 ZDHHC18 PRXL2B ARHGEF19 ZNF137P AKT1 CHPF KRT18P34 ASNS PDXK TMED9 TEPSIN MAPK7 AP1G2 CDK20 ARF4 UNC5B

Transcription factor: ZNF275 (zinc finger protein 275)
